Organism: Homo sapiens
Source: Enrichr library GeDiPNet 2023
Set type: genes associated with a disease
Resource: http://gedipnet.bicnirrh.res.in/

Genes (31):
CATSPER1, FANCM, PLCZ1, SUN5, SEPTIN12, CFAP251, ZMYND15, FSIP2, TAF4B, AK7, KLHL10, CATSPER2, CFAP44, SYCE1, BRDT, MEIOB, CKMT1B, TEX15, PMFBP1, NR5A1, SOHLH1, CYP2E1, SLC26A8, TEX14, FSIP2-AS1,
CFAP43, DNAH1, STRC, DPY19L2, NANOS1, CFAP69

Gene set: Spermatogenic Failure
